# toxic substance binding

Organism: Bos taurus
Source: Gene Ontology annotations
Aspect: molecular function
Evidence codes: IEA electronic annotation; ISS sequence or structural similarity

Binding to a toxic substance, a poisonous substance that causes damage to biological systems.

Genes annotated directly (3):
- ALB (albumin): enables, IEA; ISS
- CHRNA7 (cholinergic receptor, nicotinic, alpha 7): enables, ISS
- TMEM181 (transmembrane protein 181): enables, IEA

Identifier: GO:0015643
Parent terms: is a binding
